# cytoplasm (part 1 of 2)

Organism: Homo sapiens
Source: Harmonizome dataset COMPARTMENTS Experimental Protein Localization Evidence Scores
Set type: cellular component
Association: protein-cellular component associations by integrating evidence from experimental studies
Measurement: association by data aggregation

All of the contents of a cell excluding the plasma membrane and nucleus, but including other subcellular structures. (Gene Ontology, GO_0005737)

Genes (4212):
MAP1B, GOLGB1, GOLM2, ZFPL1, CANX, BTF3, GRSF1, BCAP31, GORASP2, KTN1, G3BP2, PDIA3, GOLGA2, TUFM, CARS1, PABPC4, SERBP1, CS, HSPA9, HSPD1, USP10, FXR1, CHCHD2, NUDC, CALB2,
PDCL3, ATP5F1B, DIABLO, SHMT2, NCAPH, CAST, GCN1, KIF11, TMEM87A, RCN2, TOMM20, GOPC, PSMF1, CACYBP, GOLIM4, ZC3H15, LGALS1, HSP90B1, ACAT1, S100A6, ETFA, ETFB, EIF4G2, EIF4G1, SDF4,
TOMM70, LRPPRC, APOA4, LRRC59, PHB2, MDH2, COX20, CCN4, RNH1, MRPL45, ST13, TRAP1, CRYAB, AKAP1, RRBP1, CNTN5, NLRP14, GSDMC, DLGAP5, CAMKK2, CAMKK1, LPCAT2, LPCAT1, DLEC1, ALPL,
ETHE1, PSMB3, VPS13A, TMEM165, LIF, RPL12, MTARC2, TTC27, PDSS2, FKBP14, MAP1S, LMX1A, TGS1, G3BP1, CNRIP1, PPP1R13B, JPT2, OPTN, SERPINB5, RIPK2, PDCL, BEX3, SPDL1, KYAT1, COX5B,
MMAA, ALG5, RDM1, PC, CFAP157, LGMN, APEH, SLC25A31, STOM, PSMD10, EXOSC10, CALU, TRIM3, THRA, FMR1, CALCOCO1, CALCOCO2, MRPS9, SOS1, GNMT, YBX1, YBX3, FRYL, CTSF, EMD,
PDPR, GLUL, NFKBIE, USP14, FXR2, KLC4, CHCHD3, INTS10, TXN2, YWHAE, CHST12, BCORL1, RUSC1, CAMSAP1, LSMEM1, RRM1, TXNL1, DCTN6, KCMF1, TEFM, RNASEH2A, MAP4, DAAM1, AARS1, FAHD1,
RELA, ZNF598, GLO1, TTC19, TACO1, OCIAD2, KIAA0753, SEC14L5, IL18, VPS26C, LTA4H, AKR1B1, MAPK6, SYAP1, DDHD2, CSRNP2, RPS25, RPS20, RPS21, GLG1, CAGE1, CDKN3, KCTD20, CIAO2B, APBB2,
WDR1, PFKM, OXA1L, CKAP5, PCMT1, SH2D4A, PHAF1, FASN, KCNF1, GART, GARS1, TCIRG1, AKNAD1, YRDC, ABTB1, GLT1D1, SLC6A14, HMGCS1, RPL9, ACO2, PDXDC1, RARS1, PTGES3, C3orf18, TIGD1,
TIGD7, EPRS1, SCML1, CNKSR1, CACTIN, AHR, LAPTM4A, KLHL7, UBQLN2, FLNA, PRKCSH, PSMD8, PSMD4, CMC2, HDHD5, ATP2C1, MAN1A2, NMT1, PLAA, RNF111, B2M, LRPAP1, CDR2L, VIL1, GALK1,
GNA12, OGDH, LRRC46, KASH5, CHMP2B, ACBD3, RNF19B, CCDC6, MRPS28, MRPS22, ZNHIT6, ATP5ME, ME2, MAGEA11, CLPP, CLPB, KCNC2, LYSMD3, KPNA5, B4GALT1, PPP2R1B, HSPB1, PDCD5, HDLBP, ARFGEF1,
KARS1, ATP5IF1, VAPB, VAPA, CFAP95, BAG2, BAG3, USO1, TBC1D23, AK1, TBCB, LRRFIP1, IPO5, JPH4, SLITRK3, TST, FUT8, SFN, PIN1, ZC3H4, LCP1, PKM, CEP170, NCAPG, MIS18A,
CD81, BNIP3L, HARS2, CACNA2D3, LONP1, GRAP2, NDUFAF1, NDUFAF2, MAVS, DNAJB4, EVC, TJAP1, UQCRQ, PTPN1, PSMA5, SYNRG, LRIG3, TEX35, GSTP1, FAM114A2, AHSA1, TOMM6, TGM2, EIF3I, EIF3E,
PPP1R37, INPP5J, ANXA1, ANXA3, PYGL, SLC38A10, ZC3HAV1L, MMP15, CDAN1, TSC1, AMACR, UCHL1, FLNB, ICA1L, TXN, EPS15, LPP, CRELD1, GALNT2, IGF2BP2, NSFL1C, R3HCC1, PJVK, ASMTL, UPF3B,
SESN2, PDE8A, AFP, PRDX4, PRDX1, ACADM, ACAD9, FXYD5, TSC2, RCN1, RASGRF1, ECHS1, PITRM1, TOMM22, ERAP2, IDH3B, IDH3G, FLOT2, BSDC1, EXOC7, SSH3, ANKRD40, SPAG9, TMEM132C, HARBI1,
ZNF263, RAD51, MPP3, SPTB, VPS50, MAP2K4, GYS1, IKZF3, THSD1, DPYSL2, TMC3, CFLAR, RSPH3, LARP4B, VCP, MRPL28, DGLUCY, CTPS1, TTC1, GRPEL1, ERC1, CDK16, TBC1D4, PTCD3, UBE2I,
WWC1, LARP1, LARP4, LMLN, S100A2, TIMMDC1, LGI3, BRCA2, GTPBP8, POLQ, MAGED1, MAGED2, STC2, TRIM46, TRIM42, HMGN3, GCC1, TIMM9, KCNE5, NQO1, IGF2BP3, TDRKH, PER3, FSCN1, ASCC3,
TACC1, TACC3, RPL26L1, RPL35, RPL30, GPI, SENP2, SAMM50, EPS8, NAA16, NAA10, UBE2C, EIF5, ADGB, ANKRD34A, PRMT2IP, COA3, FBLN1, ZNF185, BORCS5, FLII, ARHGAP11A, SFXN3, CCT8, DLAT,
SEC61B, DOCK3, EIF5A, CLCC1, DRAP1, ZNF48, RCCD1, RPLP1, ABCF2, LRCH3, GARIN2, FASTKD4, CCN2, HADHA, FAM3C, MICOS10, SHC2, MARCHF7, ZNF800, GSTM3, TMF1, P4HA2, P4HA1, MRPL50, NF2,
ATXN2, SYNJ2BP, KPTN, NIBAN2, CCNB1, DDO, CASP8, AKT3, SPACA9, HROB, PDLIM3, PPFIA1, RTN4, HGS, RPAP3, OSBP, SPATA31F1, HOMER3, ATXN2L, PRMT5, THAP11, FLYWCH1, ADA, PLCG1, MTDH,
SLC46A1, ZNF200, PASK, MRPL41, SLC26A8, ARFGAP2, VWA5B1, BNIP3, EGFR, USP25, ADAMTS1, ARHGEF1, IMMT, MAPRE1, RNF216, ENAH, YARS1, ALDH4A1, LAX1, ZCCHC7, TUT7, RENBP, CHADL, AKT1S1, PLEC,
APOOL, NR3C1, MVP, CYB5R3, TGOLN2, STAU2, GOLGA1, GOLGA3, GOLGA4, GOLGA5, ZNF287, LDHB, DNM1L, AIP, LRGUK, XPNPEP1, EIF2B3, SWT1, CRYZ, AKAP9, DNAJC2, CDK5RAP3, BAD, ARHGDIA, TANC2,
SHC1, AHNAK, FRMD5, FRMD6, GPALPP1, DIPK1A, AAK1, DDX49, DNAI1, HINT1, MOSPD3, HDX, ARFGAP1, TXLNG, PPP2R5E, OAS3, RPS10, RPS14, GAPVD1, DMPK, RC3H1, WDR31, SLC25A13, CCDC15, COX6B1,
IRF9, BID, PPP1R42, PARK7, IDH3A, CSDE1, COL1A1, NSDHL, ARGLU1, CLGN, HSP90AB1, TAB3, TAB1, ANKIB1, AMPH, ICE2, PRKCA, RPL14, TOMM34, RPL10, RPL19, PI4K2B, SSBP1, ZNF23, CAPRIN1,
SLC9A5, CREB3L1, DUS2, IWS1, MARS1, CNOT3, CCDC124, DTYMK, MTFR1L, ZNF862, GSR, PABPC1, PCK2, PPM1K, AP3B2, NFKBIA, NUCB2, IL1R2, CDC50A, ARMC10, COPE, GPR132, HAL, RAI14, TMEM115,
SOAT1, LTV1, CCDC47, COASY, PCMTD1, CARMIL1, LAMTOR1, STRN3, GPSM2, ANAPC16, PILRB, HADH, KGD4, FH, CSK, TYW3, SCAMP2, GOLM1, HSP90AA1, RAB3C, PDCD6IP, HSPA6, HSPA5, CEP89, SRPK1,
SRPK2, TMEM44, GCA, PRPF40B, CYP51A1, IARS2, RPS6, RPS8, RPL24, RPL26, ATG7, LPIN2, SLC1A5, MIPEP, CFAP119, RGP1, TECR, UFL1, CNP, AHNAK2, OTUD5, OTUD3, SPRY3, PLEKHA3, STUB1,
CAPN1, PRRC2C, CDV3, FKBP4, FKBP3, SUDS3, PI4KB, OXSR1, SND1, RPL10L, USP2, PSPH, MYO5C, GBP5, KNOP1, STAT1, ALDOA, ZNF70, SPATS2, TCOF1, ITGA3, ITGA5, ITGA7, UFSP2, ITGAX,
ITGAV, SLC36A4, CRTAP, CPEB4, SRBD1, OPA3, AAAS, AAGAB, PRKAR2B, ITGA2B, PHACTR4, PHACTR2, TIMM44, SPG21, GSDMA, FBXL14, OIP5, PTPN18, PTPN12, TRAPPC6B, FOXS1, CHMP7, CHMP5, LRRC27, CIP2A,
MPDU1, LRRC20, LPCAT4, LPCAT3, TAGLN, CCDC174, CCDC175, BBOF1, EBP, SEC61A1, RAB3GAP2, RAB3GAP1, SGSM3, KDM1A, BTG1, SRD5A3, GGA2, FHOD1, PSMB4, TRIML2, SH3KBP1, SNAP91, PIMREG, CIBAR1, SYCE1,
TP53I3, RALBP1, ZNF830, SLC17A5, ITCH, COBLL1, ST7, IFT81, PPP3CA, MTCH2, MTARC1, TTC28, TTC24, TTC23, ENO3, OBSCN, SRRD, MCL1, SORBS3, ODC1, FKBP15, FKBP11, FBXO11, STEEP1, RADX,
RMI2, CCP110, SDR42E1, ALOX12B, EPB41L5, ACSS2, GSDME, LRRN1, PCNA, PCNT, DKK1, C14orf119, DNPH1, UFD1, ILF3, DENND2D, NGLY1, ZCCHC24, OTULIN, ANKS1A, ADAM17, U2AF1L4, NDEL1, FAM151B, CDC34,
CDC37, PGLS, DYNC1I2, SKA3, SKA2, PPP1R13L, PYY, LAMB1, LAMB3, LAMB2, MPHOSPH9, MPHOSPH8, MPHOSPH6, ASTN2, MGA, ADSS2, SAMD4A, SAMD4B, ZW10, RSRC2, ARHGAP40, CDC42EP3, CDC42EP2, CDC42EP1, ABI1,
TESC, IL24, TIMP1, ADCY6, ADCY9, CLBA1, XRCC1, MEIS2, C20orf96, ADCY10, BHMT, MCCC1, ACACB, ZDHHC3, LHPP, GLT8D1, BCL3, NPEPL1, CLMN, MTM1, SERPINB8, SERPINB1, SERPINB3, EXD2, ELP5,
ELP2, SPRYD4, SPRYD7, KLHDC1, HDDC3, SPATA12, C11ORF48, HFE, KCNJ5-AS1, ZNF213, RIN2, ZNRD2, ACTN4, ABLIM1, ARB2A, GSTZ1, SPART, NAPEPLD, CRYZL1, TMEM258, LYSET, SLC35F2, MPC1, TSPAN14, TSPAN15,
TMUB1, SYNCRIP, MMAB, PDXK, KLHL18, SLK, MEAF6, NOTCH3, DYNLT2B, RAPGEF1, RAPGEF3, SNRPD3, SNRPD2, NMBR, IFT46, PIERCE1, MARK4, IGBP1, TPD52L2, TPD52L1, EFCAB11, EFCAB13, EFCAB14, WDR13, WDR12,
USP9X, SPMIP3, KCTD10, KCTD17, KCTD18, H6PD, CHMP6, EEIG2, EEIG1, CFAP418, SSRP1, GPC2, GPC5, GPC6, ALDH3A1, ATXN3L, MYO19, ANAPC7, PSMD14, PSMD13, PSMD12, NMI, MOB2, CHPF, DHX29,
RFC2, DENND10, RAB27B, CYP2D6, TRIM8, TRIM5, TRIM7, PPA2, RMND1, CCDC171, SKIL, CYTH3, DPH3, SPAST, PAH, TRPT1, ARCN1, CEP128, EIF4EBP1, INTS11, RILPL1, RILPL2, C16orf46, LYPD5, RGS5,
MRPS7, MRPS5, IFI30, FAT3, AKR7A2, MARCHF10, PLCD3, H1-4, SOS2, CAB39, BCL2L14, BCL2L13, BCL2L12, ALDH1B1, BLOC1S6, SLC38A5, SLC38A7, NCOA3, NCOA7, SREK1, ERG, ERH, RTL5, DEXI, IDI1,
UBXN11, FCHSD1, HIGD2B, MESD, OSTM1, FANCG, FANCL, ADGRD1, CIAO3, MTX1, LIAS, CDPF1, WWP1, CTSH, CTSV, AFF4, UBA5, UBA3, UBA1, PWP2, PWP1, PHF20, GPR61, RPAP2, SDS,
POGZ, PRUNE2, NFKBID, BLTP2, PDGFC, VAV1, PYGO1, SYNGR2, USP6NL, USP11, USP15, USP18, INPP1, UBAC2, UBAC1, RHBDD2, CHCHD5, ZNF510, ZNF516, HNMT, TMTC2, TSPYL2, VWF, FOXP4, NRP1,
STRAP, UBL4A, SIGLEC10, KIFC2, PROS1, NCKAP5L, PLPBP, AGAP2, YWHAB, YWHAG, FCRLB, CHST11, CHST10, ROCK2, LRRC7, MORN4, PLD2, RRP8, DOCK1, ZNF75D, ACSBG2, TNFRSF12A, SCUBE2, SMIM14, PPIG,
PPID, PPIB, DCPS, PTHLH, THEMIS2, PIR, ANKRD52, ANKRD50, KBTBD7, KBTBD4, ARL3, ARL2, ARL6, RRM2, TSR3, TSR2, PIDD1, RWDD2A, SLC4A7, SLC4A2, DCTN2, DCTN3, KNTC1, BROX, MXRA7,
IGSF3, ITGB2, ITGB5, ITGB7, ITGB8, SLC37A1, KCNA10, NRDE2, MAP3K20, ALDH5A1, SPTY2D1, TCTA, CLYBL, AHI1, C1QBP, ABCB1, ABCB7, ABCB6, ABCB8, GADD45B, ZYG11B, ZNF276, MAML2, HERC3, HERC6,
PRR33, SHFL, OSBP2, LRP4, STIM1, MAP2, MAP7, SERPINI1, C6orf132, EBPL, TOM1L2, ANKMY1, ANKMY2, MYCBP2, TBX2, EED, MAPKAPK5, PDHX, SAMD9, LRRC14, LRRC10, CCDC106, TTC21B, SPATA9, AFG2A,
NTMT2, FGFR1OP2, ARFRP1, PPHLN1, TRAPPC9, TRAPPC8, TRAPPC1, TRAPPC3, TRAPPC4, TSLIG2, WDCP, FOXM1, GDAP2, NADSYN1, CDCA2, CDCA7, CDCA8, SPRED1, SPRED2, RELB, KLK5, COPS8, ZNF599, FDFT1, FAM135A,
FBXL20, SSB, TSEN54, GALNS, TTC17, EPGN, SLC31A2, DALRD3, INF2, PROK1, PTDSS1, PTDSS2, ZEB1, FBXO45, FBXO43, SFRP5, KIAA1217, COL6A1, WBP1, TCEAL9, KLK10, PCM1, LRRK1, MRPL10, MRPL17,
SNCG, SNCB, RNF126, RNF125, RNF121, RTRAF, GPN3, NBN, NFKB1, NFKB2, SIAH1, PDZRN3, DDX24, TWSG1, P2RX4, HSPBP1, RMDN2, RMDN3, DENND1C, DENND1B, DENND1A, DIS3, BAP1, TUT4, RTL4,
PTGR1, IFRD1, CEP112, BPNT2, CHKB, MRI1, MAPK1IP1L, DST, DSE, PDAP1, SLC22A23, ZNF81, SCARF2, DOCK2, IMMP2L, NFATC4, GFER, CYP26B1, VPS53, SNW1, CDKN2AIP, OCIAD1, SH3GLB1, TEKT2, SEC14L1,
KRT6B, IL13, IL15, EFHD2, ZDHHC20, MS4A8, ZNF140, DNTT, ZNF146, SOD1, PKIG, NIT2, TYSND1, KANSL1L, LIAT1, NUP153, THNSL1, SYNPO, ALMS1, ATRNL1, MBTD1, HSCB, ZNF428, CCDC181, CCDC186,
P2RY11, WNT7A, COX6C, BUB1, OGT, TMEM134, C19orf44, XK, COQ5, FCHO1, PNPO, LIMCH1, CLDND1, RIC8B, PHF7, PHF2, RPS26, RPS24, RPS23, RPS28, RPS29, ATRX, CHMP1A, PREB, PREP,
ENTPD5, TNFRSF10A, PROCR, KIF3B, STAMBP, CGB8, CGB7, CGB2, USF3, EMP2, TMSB4X, SVBP, CCDC22, CCDC24, KCTD21, APBB3, WDR7, WDR6, WDR4, DIAPH3, SNX33, HSD17B1, PEBP1, CEP192, TNFRSF21,
PROSER2, HTATIP2, SLX4IP, SLC29A1, DDI2, GNL3L, RFC1, CBX7, CBX6, CBX4, CBX1, ACADSB, DNAJC15, SHOC2, ERCC1, ERCC2, KDF1, MRPS15, MRPS14, MRPS11, MRPS10, PFKL, PRIMPOL, THOP1, CLEC4G,
CLEC4E, SSR1, SSR3, CTTNBP2NL, FASTK, B9D1, PAGE1, RPP25L, PLAAT1, CKAP4, BCL2L1, NEGR1, AFAP1L1, SLAIN2, CPA2, CPA4, ARG2, BAIAP2L1, PLGRKT, TADA1, SRP54, KDM8, SRA1, SPATA7, SPATA6,
PTRH2, CTBP2, MFSD11, MFSD12, CD99L2, FRAT2, SIGIRR, MTIF3, MTIF2, FAM20C, AGGF1, ARL2BP, CHM, RINT1, SERINC1, AJM1, KXD1, CIPC, RPS6KB1, TRADD, RPS6KB2, OTUB1, NPTN, DCAF7, POLR3F,
POLR3G, POLR3K, MTPAP, CDK11A, SCRN3, SCRN2, SCRN1, TMEM205, OAZ2, DVL2, DVL3, EEF1D, IL20RA, RPL8, RPL4, RPL5, RPL3, SCD, TMEM68, UGT8, PAXBP1, ZNF622, APAF1, BRWD3, ACVR1,
HOOK2, HOOK3, ZSCAN12, ZSCAN16, WDR41, MKRN1, ACO1, MKRN3, MKRN2, C1orf159, CFAP107, KIF21A, PRKD1, PRKD3, ITM2B, KLF7, KLF5, KLF9, MCTS1, REST, SFSWAP, POU1F1, ADNP2, ZNF540, ZNF543,
MAP3K19, ZNF549, VPS29, NMT2, PHGDH, CCAR1, CEP15, TIGD4, KIAA1958, MRPS18C, AMOTL1, DNAJC13, DNAJC11, DNAJC18, EDF1, SCML2, IER3IP1, EME1, PCNX2, METRN, HARS1, FIS1, ZMIZ2, RNFT1, ELOF1,
MFHAS1, DGCR8, ZNF782, ZNF787, ZNF786, SMIM20, RHOT2, UBE3B, UBE3C, UBE3A, MTFR1, MTFR2, GLOD5, GLOD4, GCH1, CNKSR2, TBC1D16, TBC1D15, AUTS2, ELP1, MXI1, SCFD1, FAM222A, MEN1, OTUD7A,
TTI2, TTI1, QSOX2, QNG1, ESYT2, EVA1B, EVA1C, LAYN, GPBP1, MAT2A, KNL1, COPS9, KLRB1, GUCY1B1, AAMDC, RACK1, FHL1, PAWR, TYMSOS, KCNS3, ARHGAP42, DARS1, GLRX5, GLRX3, PIH1D2,
PIH1D1, S100A10, S100A13, S100A16, MAMDC4, SYNE1, OTC, UBQLN1, ULK4, TNR, SV2A, GRB14, HSD17B13, HEATR5B, ARNT2, EFCAB7, PSMD5, PSMD3, SPIRE1, DKK3, SPIRE2, CEP350, TCEANC, RAD54L2, HDAC5,
HDAC7, TMEM161A, CST6, CSTA, CMC4, SRCAP, CEBPE, CRNN, TOMM40, EPB41L4B, CERS6, CERS2, CERS3, TFB2M, MAN1A1, PRDM4, IKBKG, SYNC, MGME1, ZFAND2B, MAN2A1, SYN1, DDX60, C18orf63, MALT1,
DNAH14, EDN1, EDN2, UBE2L6, PREX1, NOL4L, STON2, RGS14, SAMTOR, TEX47, BTN2A2, TTLL12, PLAU, NSL1, DENND4B, TIPRL, SMAD7, GOLPH3L, SMAD1, CUEDC1, CUEDC2, CNPY3, APP, APC, TARS2,
IGFBP7, CLIC4, CLIC3, ZNF7, ZNF2, ZNF8, SBDS, NSUN5, NSUN6, BRD8, BRD4, ZSCAN9, ZSCAN2, DNAJB12, DNAJB14, VILL, ATOSA, ATOSB, CFAP36, ASAP1, ASAP2, CSNK1G2, TM2D3, OGFRL1, RSBN1,
ARHGAP23, ARHGAP22, ARHGAP26, ARHGAP29, RBFA, IL4R, DYNC1LI1, EFHC1, ABCG1, PKD2, KCNK6, SH3BGR, VWDE, MFGE8, DAZL, MAU2, UBFD1, BIN1, TFG, CTNNBIP1, LRRC42, LRRC47, FNDC9, DRC12, PCED1A,
CNTROB, MANSC1, ATP6V0A4, ATP6V0A1, ATP6V0A2, ATP5F1A, PODXL2, NANS, LMNA, BDH1, SPG11, MARCKS, TMEM109, SLC38A12, STAT6, COIL, CCM2, KRT2, KRT7, DACT2, TMCC3, SPTBN1, TFAP2A, CRABP2, RPA1,
CHMP2A, RREB1, CFAP410, GP1BA, ALDH18A1, GLB1, PYCARD, YAF2, EIF5A2, UBE2D4, UBE2D2, UBE2D1, EDNRA, EDNRB, APOB, APOO, VCF1, CCDC50, CCDC51, CCDC57, MIX23, NUFIP2, FBXO34, FBXO38, MBOAT2,
ALAS1, KIAA0513, CDCA7L, APBA2, MORC2, GPATCH2L, TTBK2, ZNFX1, HYLS1, DFFA, MRPL42, MRPL40, MRPL47, MRPL44, TRIP6, NEK2, NEK9, DHPS, CCDC8, STBD1, STAB2, TRMT2A, AURKA, ACADVL, CHN1,
CAV1, SKAP2, SKAP1, MRPS26, MRPS25, MRPS23, ZHX2, PHOSPHO2, STK11IP, NFS1, DEK, MANEA, GBA2, DMAC2L, ATP5PF, ATP5PD, ATP5PO, MPZL3, MET, DTWD2, CPD, CPQ, KRT18, ZFP69B, TM9SF3,
SPATS2L, MEPCE, ACAA2, PLA2G4A, CMTM6, CMTM4, NDUFA12, NDUFA13, ALDH1L2, GNG2, RASGEF1A, SMYD4, MTO1, LYSMD4, OMG, JHY, HSF1, KPNA6, KPNA3, KPNA2, KPNA1, B4GALT3, SULT2B1, MTCL2, DOHH,
CHAC2, ZMYND10, ZMYND19, KRTAP25-1, PBXIP1, LIG4, NAV3, LIG1, MRM3, BARHL2, ZKSCAN1, ZKSCAN8, TMEM181, SLC68A1, TMEM187, TAF7, TAF6, TAF4, HMOX1, HMOX2, FNIP2, PRUNE1, RIOX2, ARFGEF2, ITPRID2,
MACO1, TMEM53, ZNF670, SNN, ACLY, MGST1, LSR, LSS, PRSS54, FOXO1, ANGEL2, DHRS7B, MANBAL, EIF4E2, WDR70, WDR77, PRPF3, PCF11, ZFP64, C5orf15, CZIB, CALML5, CALML4, PDGFRB, RELCH,
FAM234B, NDOR1, AGRN, RUFY1, RUFY3, TRIM25, TRIM21, DNAJC28, ATXN10, RAP1GAP2, ECM1, NAP1L5, ABHD5, TWF1, AKAP11, AGO4, FAM120B, FAM120A, MAPK12, ASH1L, PICK1, LPXN, NUP43, PPCS, PTPA,
C1RL, WDFY3, ANKRD37, ANKRD39, MECR, AK9, TBCC, BCKDK, EXOSC7, EXOSC4, SKP2, SKP1, IFI16, TFIP11, SUN3, OMA1, C5AR1, TNRC6A, CARD8, CARD6, ADIRF, AHCY, PARN, PARL, DDX6,
DDX1, ZNF211, IPO4, STOX1, SHLD1, GABPB2, GABPB1, PAQR7, CMPK2, ALDH6A1, DUS4L, TYK2, SLITRK5, PAPPA, LDAH, CEP70, CEP72, TANK, SMG9, GREB1L, POTEJ, POTEI, POTEF, ARMCX6, ARMCX5,
ARMCX3, VPS9D1, PAFAH1B2, STARD13, STARD9, BLVRB, TBCEL, PUS1, PUS3, NOP58, ETS1, CHRM1, GLRX, MMP9, MMP2, TRAPPC2L, NGDN, USP38, USP31, SHMT1, PPFIBP1, SAAL1, BLTP3A, UBAP2L, TNRC18,
REV1, CTNND1, ZNF532, QSER1, SMOX, NPAS3, NPAS2, AP4E1, SNRNP40, C18orf54, CCDC28A, FSTL5, FSTL1, GSK3A, MSTO1, AKR1A1, RNF220, HECW2, FGF13, TFAM, TMX1, DAZAP1, APRT, LACTB, PUM2,
ZC3H8, ZC3H3, CIAO2A, ERAL1, APOL6, APOL2, APOL1, RPP14, URGCP, XYLT2, PDE5A, ITPK1, COMTD1, MXD1, ASL, RPRD1A, CIAO1, PARP4, TRPM2, EPN2, BCAS4, CD83, ZBED5, SCAND3, GALNT11,
GALNT18, LIMK1, AFG3L2, KIAA0825, PIK3R3, RBKS, NCAM1, CGN, SLC71A2, REEP4, SREK1IP1, ARL6IP6, ARL6IP5, ARL6IP4, FER, SEC31A, SQLE, SPTLC2, SPTLC1, DGAT1, NDUFAF4, TIMM50, SYTL5, SYTL4, SYTL2,
MTRR, IL10RB, ECD, IPPK, CELSR2, LRRC39, SVIL, FLCN, THEM6, PTPN4, C10orf90, AGBL5, AGBL3, EVI5L, AKAP8L, SLC7A6OS, ENKD1, AGPAT5, OSTF1, UBR5, UBR4, CCNC, NCKAP5, NCKAP1, CDC25B,
CDC25A, ZNF821, LRIG2, LRIG1, CLPTM1L, ZNF317, SDHA, SMG7, SMG6, GRWD1, IFNE, GMIP, CAPZB, TOMM5, GLMN, TTC33, TTC32, TTC31, SKIC3, TTC38, GEMIN8, GEMIN5, KRABD3, KIF18A, KIF18B,
EIF3J, EIF3M, EIF3A, EIF3B, UBTD1, TUBD1, SDSL, DNAJB9, DNAJB6, DIDO1, RNF145, RNF146, PPP1R3B, NTAN1, INPP5B, MSANTD2, VPS37A, HOMEZ, CASK, ADAM23, TTF1, CBR3, ANXA4, MEST, SASS6,
CPT2, PYGB, PMS2, SLC19A2, NXF1, FAF1, PGM3, CDC20, LIN54, PPP1R12A, MAP3K21, KCTD3, KCTD6, BICRAL, PXN, ESF1, USPL1, UPF3A, UAP1L1, ZFYVE16, MMP16, MMP10, ZC2HC1A, MMACHC, TCN2,
SCLT1, CPOX, RIOK3, RIOK1, PFN1, IL32, IL33, HMBOX1, COX14, ERAP1, RIGI, DDX51, DDX55, GATB, EGLN1, DNAH6, GPR17, HSD17B10, FAAP100, C17orf75, GTF2A1, RPE, BPTF, SYMPK, SOX30,
CDC14A, SS18L2, UCHL3, ZNF407, ZNF408, PRELID1, FAM171B, PPP6R2, PPP6R3, PPP6R1, FLNC, SIAE, LANCL2, DCAF13, DCAF16, TRMT10C, SLC35E1, UROS, HMMR, RPRD2, KLHL20, PSMD9, GGH, CHRDL2, C2CD2L,
CDC23, SGMS1, PRC1, LMCD1, ZNF641, GTPBP10, ZNF394, ZNF395, ZNF397, POPDC3, SPIN4, IFT57, DDAH1, ARL4C, GLE1, JAM3, GALNT6, NLRP2, WDR26, KIF1B, KIF1C, ZFP30, PGGHG, SPATC1L, LAS1L
